Organism: Homo sapiens
Source: miEAA, NPInter mature

microRNAs (10):
- hsa-miR-106b-3p
- hsa-miR-124-3p
- hsa-miR-193b-3p
- hsa-miR-4255
- hsa-miR-4261
- hsa-miR-4273
- hsa-miR-506-3p
- hsa-miR-513c-5p
- hsa-miR-514b-3p
- hsa-miR-580-3p

microRNA set: MTR
